ZNF688 (zinc finger protein 688)
Homo sapiens, ChEA3 tissue library, circulatory

Content: genes co-expressed with the factor in samples of this tissue

Co-expressed genes (300):
RP11-154D6.2, CRB1, LYPD4, MIX23, RP5-928E24.4, SIX3, MYO3B, RP1-296G17.3, SLC25A48, SLITRK2, LRRC4C, AC013474.4, NEK8, GRM3, HTATSF1P1, RP11-492D6.3, AMER3, Z97634.3, GJD2, CIROZ, GGT6, OR9Q1, AC091493.1, APOOL, MARCHF6,
SENP7, PPIL6, EEF1A1P31, HMGN2P17, AC004386.4, UBTFL11, RP11-113I24.1, LLNLF-187D8.1, RP13-93L13.2, SLC17A8, SCYL3, ADD2, SYT12, LIN52, CICP27, ARX, IFNL3P1, RIC8B, NMD3, RIPPLY3, TBR1, GCM1, AC073055.2, PDZD7, RP11-629F19.1,
KAT7, AC013470.8, KB-1980E6.2, CACNA1E, TBX6, ZNF280B, LCMT2, OR51E2, G6PC2, DPP6, ASIC2, KLHDC7A, METTL2A, ADAM29, ABC13-47656900H15.1, OPRK1, SLC60A2P1, CRIPT, RP11-15G8.1, ARHGEF26, CNOT7, PCDHA5, THRB, CNEP1R1, TCF24,
CTD-2369P2.10, ARID3A, UBTFL9, RP11-401N16.2, PNPLA1, NOG, FFAR2, DLX6, PLD5, TTC22, GBP1P1, HOMER2, MIXL1, LDLRAD1, BICDL2, AC006509.7, BTN3A2, RP11-354K4.1, PAQR7, UNGP1, PLAG1, PCDHB1, KCNG4, FAM110D, PER2,
RP11-480I12.9, CCNB3P1, SLC3A1, DCD, SLC25A45, PCNX2, ZNF99, CPEB1, ARHGAP44, NUTF2, ABC7-42418200C9.1, PAN3, ZDHHC8BP, SLC7A9, CELF5, CTC-479C5.12, RPS13P2, MTHFD2P1, RP11-613H2.2, SLC35F1, CEACAM8, STK31, PATJ, HNF4A, FAM124A,
ELAVL3, AARS1P1, ABC12-47043100G14.2, ABHD17AP7, AC003958.6, AC004062.2, AC004866.1, AC005040.3, AC005042.1, AC005176.1, AC005176.3, AC005178.1, AC005626.3, AC005741.2, AC005777.3, AC005794.1, AC006070.12, AC006133.7, AC006328.1, AC006328.9, AC006335.10, AC006390.4, AC006499.9, AC007115.3, AC007322.1,
AC007322.3, AC007322.5, AC007742.3, AC007967.2, AC007967.4, AC008622.1, AC008641.1, AC008984.7, AC009161.1, LINC03052, AC009237.6, AC009477.7, AC009480.4, AC009491.1, AC009892.2, AC009947.5, AC009969.1, AC010086.5, AC010141.1, AC010141.6, AC010141.8, AC010154.2, AC010518.2, AC010518.3, AC011233.2,
AC011380.1, AC012005.2, AC012075.1, AC012363.1, AC013410.2, AC013442.1, AC015818.6, AC016734.1, AC018696.4, AC018880.1, AC018902.1, AC019185.3, AC022210.1, AC023274.4, AC023274.6, AC024082.3, AC026449.1, AC027124.2, AC027124.3, AC053503.2, AC055866.1, AC062016.3, AC063956.1, AC063956.2, AC068287.1,
AC069499.1, AC073130.2, AC073464.6, AC078974.2, AC087499.8, AC087651.1, AC090955.5, AC091069.1, AC091304.1, AC092170.1, AC092601.1, AC092628.3, AC097463.2, AC097499.2, AC098784.1, AC103563.3, AC103563.6, AC104581.1, AC105009.1, AC106901.1, AC112719.1, AC114755.2, AC126407.1, AC127391.3, AC133104.2,
AC136616.3, AC137675.1, AC138623.1, AC171558.2, ADAM20P3, AF196972.10, AF228730.5, AF238380.8, AGPAT5P1, AL031601.4, AL049872.1, AL135842.1, AL138751.1, AL158839.1, AL162426.1, AL356135.1, AL591704.7, AL645922.1, AP000244.11, AP000350.8, AP000567.27, AP000648.3, AP000705.6, AP000859.4, AP001506.1,
AP001888.1, AP006294.2, AP1B1P2, APOOP3, ARAFP1, ARAFP2, ARAFP3, ARL2BPP7, ARL2BPP8, ARL5AP1, ATP5MC1P8, ATP6V0E1P4, B3GNT2P1, BCRP9, BNIP3P31, BOD1P2, BOLA3P1, BPY2DP, BRD9P1, BRK1P2, BRWD1P1, BRWD1P2, BTBD7P2, BTG4P1, BUB1P1,
C1QL1P1, CDRT15P5, C2orf69P4, CALML5, CDY12P, CDY13P, CDY14P, CDY15P, CDY17P, CDY19P, CDY1B, CDY23P, CDY2B, CDY5P, CDY8P, CDY9P, CEND1P1, CFTRP3, CH17-132F21.4, CH17-184J24.2, CH17-184J24.3, CH17-184J24.4, CH17-184J24.5, CH17-212P11.6, CH17-212P11.8
